Organism: Mus musculus
Source: miEAA, GO Annotations indirect mature

microRNAs (21):
- mmu-miR-1896
- mmu-miR-484
- mmu-miR-3064-5p
- mmu-miR-124-3p
- mmu-miR-3110-5p
- mmu-miR-5125
- mmu-miR-1198-5p
- mmu-miR-129-2-3p
- mmu-miR-3085-3p
- mmu-miR-681
- mmu-miR-758-3p
- mmu-miR-28a-5p
- mmu-miR-375-3p
- mmu-miR-3099-3p
- mmu-miR-129-1-3p
- mmu-miR-122-5p
- mmu-miR-5123
- mmu-miR-3087-3p
- mmu-miR-874-3p
- mmu-miR-3470b
- mmu-miR-3113-5p

microRNA set: pyruvate dehydrogenase (acetyl-transferring) kinase activity (GO:0004740)
